# beige fat cell differentiation

Organism: Bos taurus
Source: Gene Ontology annotations
Aspect: biological process
Evidence codes: ISS sequence or structural similarity

The process in which a white fat cell acquires specialized features of a beige adipocyte. Beige adipocytes reside within white adipose tissue and can be induced to produce heat in response to cold exposure or certain stimuli, resembling brown adipocytes.

Genes annotated directly (1):
- PPARG (peroxisome proliferator activated receptor gamma): involved in, ISS

Identifier: GO:0160274
Synonyms: brite fat cell differentiation; brown-in white fat cell differentiation
Parent terms: is a fat cell differentiation
